Organism: Homo sapiens
Source: miEAA, NPInter mature

microRNAs (5):
hsa-miR-208a-3p, hsa-miR-208b-3p, hsa-miR-499a-3p, hsa-miR-548m, hsa-miR-493-3p

microRNA set: HSPA4L
